Organism: Saccharomyces cerevisiae S288C
Source: Gene Ontology annotations
Aspect: biological process
Evidence codes: IBA biological aspect of ancestor; IDA direct assay; IGI genetic interaction; IMP mutant phenotype

Genes annotated directly (3):
- CDC48 (AAA family ATPase CDC48): involved in, IMP PMID:7553849
- SEY1 (dynamin-like GTPase SEY1): involved in, IDA PMID:22508509; IGI with UFE1 PMID:22508509; IMP PMID:22508509; IBA
- UFE1 (Ufe1p): involved in, IMP PMID:9506516

GO term: endoplasmic reticulum membrane fusion
The joining of 2 or more lipid bilayer membranes that surround the endoplasmic reticulum.
Identifier: GO:0016320
Synonyms: ER membrane fusion
Parent terms: is a endoplasmic reticulum organization; is a endoplasmic reticulum membrane organization; is a organelle membrane fusion
